Organism: Homo sapiens
Source: Harmonizome dataset CCLE Cell Line Gene CNV Profiles
Set type: cell line
Association: gene-cell line associations by copy number variation of gene across cell lines
Measurement: copy number variation by microarray

High copy number (540):
GABBR2, MINAR2, ISOC1, MIR4633, ADAMTS19, MIR4460, FSTL4, ACSL6, MIR1289-2, IL3, CSF2, P4HA2, FNIP1, RAPGEF6, CDC42SE2, HINT1, LYRM7, CHSY3, JADE2, UBE2B, XTBD1, SLC27A6, HSPA4, ZCCHC10, MLLT10P1,
FRG1BP, TLDC2, SAMHD1, CEL, WFDC8, WFDC9, WFDC10A, WFDC11, ZSWIM1, NEURL2, SPATA25, WFDC6, SPINT3, EPPIN-WFDC6, EPPIN, WFDC3, DNTTIP1, UBE2C, ZSWIM3, WFDC10B, WFDC13, MROH8, PLTP, CTSA, PCIF1,
ACOT8, TNNC2, SNX21, WFDC2, SAR1B, KIF3A, CCNI2, SEPTIN8, IL13, IL4, GDF9, SOWAHA, LEAP2, UQCRQ, SHROOM1, AFF4, SLC22A4, MIR3936, MIR3936HG, PDLIM4, SLC22A5, CDKL3, PPP2CA, C5orf15, VDAC1,
SKP1, MIR3661, MAPRE1, RAD50, IL5, TFRC, CARINH, IRF1, SYS1-DBNDD2, DBNDD2, TP53TG5, SYS1, PIGT, SNX24, SNCAIP, PRDM6, PPIC, LOC100505841, SNCAIP-AS3, PHAX, SPMIP10, GRAMD2B, DSN1, MTCL2, ZNF474,
SRFBP1, FTMT, DTWD2, HSD17B4, FAM170A, ALDH7A1, PRR16, TNFAIP8, BPIFA2, BPIFB2, BPIFB6, BPIFB3, BPIFB4, SPINT4, SLC35H1, CEP120, CDH22, ELMO2, OCSTAMP, MKRN7P, ZNF663P, ZNF334, CSNK1G3, MATN4, RBPJL,
SDC4, SLC13A3, SLC2A10, TP53RK, MMP9, FBN2, CD40, SRC, MIR186, ZRANB2, ZRANB2-AS1, TCF7, RAB5IF, TGIF2, TGIF2-RAB5IF, SLA2, MYL9, NDRG3, MEGF10, PRRC1, CTXN3, MARCHF3, C5orf63, LMNB1, RBL1,
DMXL1, LOC339568, MAFB, R3HDML, SACK1D, SNX2, PPP1R16B, DHX35, LINC00489, LOC100287792, NNAT, BLCAP, LOX, BPIFA3, BPIFA1, BPIFA4P, BPIFB1, ZNF335, AAR2, GHRH, MANBAL, RPN2, ZNF608, SLPI, OSER1,
JPH2, OSER1-DT, EPB41L1, NORAD, SLC12A5, DNMT3B, STK4-DT, TOMM34, PABPC1L, YWHAB, RIMS4, KCNK15, CCN5, MIR3646, ADA, HNF4A, PKIG, TTPAL, SERINC3, PTBP3, SNTA1, LPIN3, EMILIN3, PLCG1, C20orf144,
E2F1, ACTL10, NECAB3, CBFA2T2, SEPTIN14P20, FAM66E, SLC32A1, ACTR5, GDAP1L1, FITM2, LDLR, MIR3616, SLC12A2-DT, SLC12A2, HELZ2, CTNNBL1, ZRANB2-DT, PPDPF, PTK6, SRMS, FNDC11, EEF1A2, SCAND1, SUN5, CNBD2,
KCNS1, WFDC5, STK4, WFDC12, PI3, SEMG2, SEMG1, LINC01260, NCOA5, CDK5RAP1, ZNF341, DLGAP4, CHRNA4, COMMD7, LOC149950, C20orf203, POFUT1, PLAGL2, TSPYL3, KIF3B, LINC00992, KCNQ2, TOP1, CHD6, PCMTD2,
NTSR1, LINC01056, LINC00029, VSTM2L, KIAA1755, TTI1, BPI, LBP, RPRD1B, TGM2, LINC00659, KDM6A, SOX18, C20orf204, ARHGAP40, ADIG, RGS19, LKAAEAR1, NPBWR2, TCEA2, SAMD10, UCKL1-AS1, PRPF6, ZNF512B, OGFR,
MRGBP, COL9A3, DPH3P1, TCFL5, DIDO1, BHLHE23, GID8, SLC17A9, MIR124-3, MYT1, ARFGAP1, MIR4326, FLJ16779, YTHDF1, NKAIN4, MIR3196, BIRC7, PTGER3, EIF2S2, MIR4755, RALY, CHMP4B, COL20A1, ZGPAT, ROMO1,
ASXL1, HCK, TM9SF4, CCM2L, NOL4L, L3MBTL1, SGK2, IFT52, SRSF6, GTSF1L, MYBL2, HAR1B, HAR1A, PXMP4, SNHG17, SNHG11, SNORA60, SNORA71E, SNORA71B, SNORA71C, SNORA71D, SNORA71A, PDRG1, MIR941-4, MIR941-1,
MIR941-2, MIR941-3, UCKL1, MIR647, MIR1914, ADAMTSL3, TPD52L2, ABHD16B, DNAJC5, GMEB2, LOC63930, SLCO4A1, SLCO4A1-AS1, RBM39, SPAG4, CPNE1, RBM12, DEFB115, DEFB116, NFS1, XKR7, LIME1, SLC2A4RG, RALGAPB, TOX2,
PSMA7, SACK1C, EIF6, MMP24, SS18L1, LSM14B, TTLL9, HMGB3P1, TP53INP2, DUSP15, MTG2, FOXS1, MYLK2, PHF20, NCOA6, ACSS2, MIR499B, GSS, MIR499A, MYH7B, MIR133A2, TPX2, MIR1-1HG, CRMA, MIR1-1,
PROCR, EDEM2, ZHX3, MAP1LC3A, MIR644A, HRH3, DYNLRB1, FER1L4, ERGIC3, ARFRP1, TNFRSF6B, RTEL1-TNFRSF6B, STMN3, RTEL1, ASAP2, DEFB122, DEFB123, DEFB121, DEFB118, DEFB119, LINC00028, DEFB124, REM1, MIR1257, ZBTB46,
GDF5, UQCC1, CEP250, PIGU, BCL2L1, GGT7, MCTS2, HM13-AS1, MIR548O2, HM13, MIR3193, ID1, TRPC4AP, COX4I2, C20orf173, LOC100131496, OR2T2, MIR4758, RBBP8NL, ASIP, RPS21, CABLES2, ITCH, OSBPL2, SNORD12C,
ZFAS1, SNORD12B, SNORD12, DDX27, ZNFX1, STAU1, GATA5, AHCY, OPRL1, UBE2V1, PEDS1-UBE2V1, PEDS1, ADRM1, LAMA5, CSE1L, LINC00494, TAF4, EYA2, NNT, TRERNA1, SPATA2, RNF114, FGF10, ZMYND8, ADNP,
DPM1, KCNG1, MOCS3, PTGIS, NCOA3, BCAS4, KCNB1, SLC9A8, MIR645, PREX1, RIPOR3, CEBPB, SNAI1, EDN3, LOC100506384, PARD6B, MIR646HG, B4GALT5, CDH26, ARFGEF2, SULF2, PTPN1, MIR4533, LINC01270, FAM209A,
RTF2, GCNT7, FAM209B, CSTF1, AURKA, CASS4, ZNF831, PHACTR3, FAM217B, PPP1R3D, SYCP2, ATP9A, MIMS2, SALL4, CDH4, NELFCD, PRELID3B, SLMO2-ATP5E, TUBB1, ATP5F1E, CTSZ, OR51A4, NFATC2, MIR3194, TFAP2C,
LOC146481, MC3R, GNAS, MIR663B, ANKRD30BL, ZFP64, CBLN4, LOC100130700, RAB22A, APCDD1L, APCDD1L-DT, STX16, STX16-NPEPL1, NPEPL1, GNAS-AS1, MIR296, MIR298, LOC283914, VAPB, RBM38, PMEPA1, MIR4532, ZBP1, PCK1, CTCFL,
CIMIP1, MIR4325, SPO11, MTRNR2L3, BMP7, RAE1, PPP4R1L, MIR4756, OR51A2, SUMO1P1, DOK5, PFDN4, CWF19L2, CYP24A1, ZNF217

Low copy number (292):
KNG1, PCNX4, CELF2, SSH2, CNBD1, SLC4A7, LIN52, NRP2, EBF2, FDX1, GPRC5A, ACTR3BP5, LINC00999, REXO6P, KCNIP1, SEPTIN7P9, RET, MST1L, AKTIP, IRX3, LOC643802, FGF12, MIR548I3, HSD17B7P2, CRNDE,
IRX5, LOC100129055, ZNF33A, RPGRIP1L, SALL1, HSF2BP, DUX4L4, TOX3, TRIP13, ZNF25, LINC00919, MIR3156-3, ZNF37A, SMAD4, PPARG, ITGB1, TUBB8, ZNF33BP1, LINC02911, MTRNR2L7, MIR4683, FZD8, GCNT1, GJD4, ZEB1-AS1,
CASC16, MTHFD1L, LNX2, PTCHD3P1, LYZL1, MTPAP, LINC00837, MZT2B, MECOM, ZNF248, PFKFB3, OR2J2, CREM, WAC-AS1, CUL2, ARHGAP12, MASTL, LRRC37A6P, ACBD5, LINC00838, KIF5B, SEMA6A, LYZL2, MAP3K8, JCAD,
BAMBI, RAB18, RBL2, FAM238C, LOC728323, WAC, YME1L1, FRG2, ODAD2, CHD9, ME2, CCDC7, FAM238B, FAM238A, PDSS1, DCLK2, SUV39H2, COMMD3, LOC100499489, SPAG6, LOC100130992, EBLN1, COMMD3-BMI1, BMI1, RPP38,
RPP38-DT, OLAH, ACBD7, PPIAP30, DCLRE1C, EPC1, ARL5B, MEIG1, MKX, MIR604, MIR938, CCNY, PTCHD3, GPR158-AS1, NEBL-AS1, CALML5, MIR1915HG, MIR1915, UCN3, CALML3, TUBAL3, NET1, SKIDA1, NEBL, C10orf67,
PTF1A, OTUD1, ZEB1, CDNF, ANKRD26, OPTN, PRPF18, MIR4675, LOC283070, NRP1, THNSL1, MINDY3, ST8SIA6-AS1, HACD1, ELAC1, DNAJC1, ANKRD16, IL15RA, NMT2, C1QL3, APBB1IP, AKR1C8, LINC00710, SFTA1P, CELF2-AS2,
MIR1265, GAD2, MCM10, HSPA14, PHYH, ST8SIA6, UCMA, BEND7, SEPHS1, ENKUR, PRKCQ-AS1, PRKCQ, SEC61A2, DHTKD1, TRDMT1, FBH1, SLC39A12-AS1, NUDT5, FAM171A1, GDI2, TASOR2, MIR603, MIR4480, MYO3A, MIR3155B,
MIR3155A, FTO, MLLT10, MSRB2, NSUN6, AKR1C1, UPF2, VIRMA, VIM, ITIH2, KIN, ATP5F1C, RBM17, AKR1C2, ABI1, PRTFDC1, TUBA3E, LINC00705, MANCR, PITRM1-AS1, CDC123, ITIH5, NAIP, GATA3-AS1, TAF3,
LOC399715, GUSBP9, ECE1, AKR1E2, BTNL8, ANKRD30A, ARHGAP21, PROSER2-AS1, ECHDC3, LRBA, MET, SFMBT2, AKR1C4, GATA3, BTNL3, CFHR1, HMGB2, SCRG1, SAP30, ADAM29, PROSER2, PITRM1, USP6NL, IL2RA, ANKRD20A11P,
FRG1, LINC00700, KLF6, ITGA8, MIR4276, CEP44, HSPA13, ASIC2, GLRA3, CFHR3, FBXO8, LOC388813, SAMSN1-AS1, MIR5699, DIP2C-AS1, PFKP, AKR1C6P, ADARB2-AS1, LINC00200, IDI1, IDI2-AS1, IDI2, GTPBP4, LARP4B, HPGD,
HAND2, HAND2-AS1, RBM11, CCDC3, LINC00707, AKR1C3, ARMC3, SPATA4, ASB5, SAMSN1, ABCC13, SLC39A12, GALNT7, SPCS3, ZMYND11, LIPI, STAM, PTER, WDR17, WDR37, VEGFC, CFAP97, FAM107B, RORA, ING2,
LOC389247, LRP2BP, ANKRD37, PIP4K2A, SLC25A4, HSP90AA4P, DIAPH2, AGA, TRAPPC11, RWDD4, CCDC110, UFSP2, CFAP96, CDKN2AIP, GPR158, OR2T35, POTED

Set: HS766T
Human pancreatic cancer cell line. (BRENDA Tissue and Enzyme Source Ontology, BTO_0003267)
